glycerophosphodiester phosphodiesterase activity
Escherichia coli K-12, Gene Ontology annotations

Catalysis of the reaction: a glycerophosphodiester + H2O = an alcohol + sn-glycerol 3-phosphate.

Identifier: GO:0008889
Parent terms: is a phosphoric diester hydrolase activity
Aspect: molecular function
Evidence codes: IBA biological aspect of ancestor; IDA direct assay; IEA electronic annotation

Genes annotated directly (2):
- glpQ (glycerophosphoryl diester phosphodiesterase GlpQ): enables, IDA PMID:2829735; IEA; IBA
- ugpQ (glycerophosphodiester phosphodiesterase UgpQ): enables, IDA PMID:18083802; IEA; IBA
